# Fam171a1

Organism: Mus musculus
Source: miEAA, miRTarBase mature

microRNAs (9):
- mmu-miR-34b-5p
- mmu-miR-185-5p
- mmu-miR-882
- mmu-let-7b-5p
- mmu-miR-3473a
- mmu-miR-362-5p
- mmu-miR-181a-5p
- mmu-miR-758-3p
- mmu-miR-15a-5p
